pancreatic hypoplasia-diabetes-congenital heart disease syndrome
Xenopus laevis, Alliance of Genome Resources disease annotations

A syndrome characterized by partial pancreatic agenesis, diabetes mellitus, and heart anomalies that has material basis in heterozygous mutation in GATA6 on chromosome 18q11.2.

Identifier: DOID:0111733
Synonyms: congenital pancreatic hypoplasia with diabetes mellitus and congenital heart disease; GATA6-RELATED CONGENITAL HEART DISEASE WITH OR WITHOUT PANCREATIC AGENESIS OR NEONATAL DIABETES; HDCA; heart defects, congenital, and other congenital anomalies; PACHD; pancreatic agenesis and congenital heart defects
Parent terms: is a autosomal dominant disease; is a pancreatic agenesis; is a congenital heart disease; is a syndrome; is a diabetes mellitus
Evidence codes: IEA electronic annotation

Associated genes (2):
- gata6.L (GATA binding protein 6 L homeolog): implicated via orthology, IEA based on GATA6 (Hsa)
- gata6.S (GATA binding protein 6 S homeolog): implicated via orthology, IEA based on GATA6 (Hsa)
